Organism: Homo sapiens
Source: Harmonizome dataset CCLE Cell Line Gene CNV Profiles
Set type: cell line
Association: gene-cell line associations by copy number variation of gene across cell lines
Measurement: copy number variation by microarray

High copy number (3):
- SCAPER (S-phase cyclin A associated protein in the ER)
- OCA2 (OCA2 melanosomal transmembrane protein)
- RFPL4A (ret finger protein like 4A)

Low copy number (18):
- CRISPLD1 (cysteine rich secretory protein LCCL domain containing 1)
- CLIC2 (CLIC family member 2)
- VRK1 (VRK serine/threonine kinase 1)
- BRINP3 (BMP/retinoic acid inducible neural specific 3)
- KIAA0319 (KIAA0319)
- FAM3C (FAM3 metabolism regulating signaling molecule C)
- LYN (LYN proto-oncogene, Src family tyrosine kinase)
- TMEM132D (transmembrane protein 132D)
- LINC01558 (long intergenic non-protein coding RNA 1558)
- FAM86C2P (family with sequence similarity 86 member C2, pseudogene)
- DAOA-AS1 (DAOA antisense RNA 1)
- DAOA (D-amino acid oxidase activator)
- ATP11A (ATPase phospholipid transporting 11A)
- RBMS3 (RNA binding motif single stranded interacting protein 3)
- OXR1 (oxidation resistance 1)
- GYPE (glycophorin E (MNS blood group))
- ANKRD11 (ankyrin repeat domain 11)
- GLIDR (glioblastoma down-regulated RNA)

Gene list: TIG3TD
cell line derived from lung (Cancer Cell Line Encyclopedia)
